Organism: Candida parapsilosis CDC317
Source: Gene Ontology annotations
Aspect: biological process
Evidence codes: IEA electronic annotation

Genes annotated directly: acts upstream of or within, IEA (5):
CAS1, RAD50, RAD51, RPN10, SMT3

GO term: stalled replication fork localization to nuclear periphery
A cellular localization process where a DNA replication fork that has stalled is signaled to relocate and anchor to the nuclear periphery for the time necessary to complete recombination-dependent replication.
Identifier: GO:0120290
Synonyms: stalled replication fork localization to nuclear periphery involved in replication fork processing
Parent terms: is a cellular localization; part of replication fork processing
